Bartter Syndrome Type 3, with Hypocalciuria
Rattus norvegicus, Rat Genome Database disease ontology annotations

Identifier: DOID:9007758
Parent terms: is a Bartter disease type 3
Evidence codes: ISO sequence orthology

Genes annotated directly (1):
- Clcnkb (chloride voltage-gated channel Kb): ISO from ClinVar PMID:1090615
